Organism: Homo sapiens
Source: miEAA, miRPathDB GO Biological process mature

microRNAs (14):
hsa-miR-200a-3p, hsa-miR-34a-3p, hsa-let-7b-5p, hsa-miR-615-3p, hsa-miR-18a-3p, hsa-miR-638, hsa-miR-5681b, hsa-miR-125b-5p, hsa-miR-22-3p, hsa-miR-27a-3p, hsa-miR-3177-3p, hsa-miR-10a-5p, hsa-miR-324-5p, hsa-miR-125a-5p

microRNA set: purine nucleotide metabolic process
